# regulation of mitotic metaphase/anaphase transition

Organism: Rattus norvegicus
Source: Gene Ontology annotations
Aspect: biological process
Evidence codes: IBA biological aspect of ancestor; IEA electronic annotation; ISO sequence orthology; ISS sequence or structural similarity

Any process that modulates the frequency, rate or extent of the cell cycle process in which a cell progresses from metaphase to anaphase during mitosis, triggered by the activation of the anaphase promoting complex by Cdc20/Sleepy homolog which results in the degradation of Securin.

Genes annotated directly (5):
- Anapc4 (anaphase promoting complex subunit 4): involved in, IEA
- Nek6 (NIMA-related kinase 6): involved in, ISS; ISO
- Plk1 (polo-like kinase 1): involved in, ISO
- Riok2 (RIO kinase 2): involved in, ISO
- Ube2c (ubiquitin-conjugating enzyme E2C): involved in, IBA

Genes annotated directly: involved in, IEA; ISO (4):
- Hecw2 (HECT, C2 and WW domain containing E3 ubiquitin protein ligase 2)
- Cenpe (centromere protein E)
- Cdc23 (cell division cycle 23)
- Cdc6 (cell division cycle 6)

Further genes annotated to more specific terms (47):
- Anapc11 (anaphase promoting complex subunit 11)
- Anapc15 (anaphase promoting complex subunit 15)
- Anapc5 (anaphase-promoting complex subunit 5)
- Anapc7 (anaphase promoting complex subunit 7)
- Apc (APC regulator of WNT signaling pathway)
- Atm (ATM serine/threonine kinase)
- Birc5 (baculoviral IAP repeat-containing 5)
- Bub1 (BUB1 mitotic checkpoint serine/threonine kinase)
- Bub1b (BUB1 mitotic checkpoint serine/threonine kinase B)
- Ccnb1 (cyclin B1)
- Cdc20 (cell division cycle 20)
- Cdk5rap2 (CDK5 regulatory subunit associated protein 2)
- Cul3 (cullin 3)
- Dusp1 (dual specificity phosphatase 1)
- Dync1li1 (dynein cytoplasmic 1 light intermediate chain 1)
- Fbxo5 (F-box protein 5)
- Gen1 (GEN1 structure-specific endonuclease)
- Haspin (histone H3 associated protein kinase)
- Ik (IK cytokine)
- Khdc3 (KH domain containing 3, subcortical maternal complex member)
- Klhl22 (kelch-like family member 22)
- Knl1 (kinetochore scaffold 1)
- Kntc1 (kinetochore associated 1)
- Lcmt1 (leucine carboxyl methyltransferase 1)
- Mad1l1 (mitotic arrest deficient 1 like 1)
- Mad2l1 (mitotic arrest deficient 2 like 1)
- Mad2l1bp (MAD2L1 binding protein)
- Ndc80 (NDC80 kinetochore complex component)
- Npb (neuropeptide B)
- Nsmce2 (NSE2 SUMO ligase component of SMC5/6 complex)
- Prap1 (proline-rich acidic protein 1)
- Prpf4b (pre-mRNA processing factor 4B)
- Rad21 (RAD21 cohesin complex component)
- Rb1 (RB transcriptional corepressor 1)
- Ska1 (spindle and kinetochore associated complex subunit 1)
- Ska3 (spindle and kinetochore associated complex subunit 3)
- Spdl1 (spindle apparatus coiled-coil protein 1)
- Tex14 (testis expressed 14, intercellular bridge forming factor)
- Tpr (translocated promoter region, nuclear basket protein)
- Trip13 (thyroid hormone receptor interactor 13)
- Ttk (Ttk protein kinase)
- Usp44 (ubiquitin specific peptidase 44)
- Xrcc3 (X-ray repair cross complementing 3)
- Zfp207 (zinc finger protein 207)
- Zw10 (zw10 kinetochore protein)
- Zwilch (zwilch kinetochore protein)
- Zwint (ZW10 interacting kinetochore protein)

Identifier: GO:0030071
Parent terms: is a regulation of mitotic cell cycle phase transition; is a regulation of metaphase/anaphase transition of cell cycle
Regulates: regulates metaphase/anaphase transition of mitotic cell cycle
Child terms with annotated genes: negative regulation of mitotic metaphase/anaphase transition (26); positive regulation of mitotic metaphase/anaphase transition (16); regulation of mitotic cell cycle spindle assembly checkpoint (19)
